Transcription factor: RAD21 (RAD21 cohesin complex component) (part 2 of 5)
Species: Homo sapiens
Database: TFLink, small- and large-scale evidence

Targets, continued:
PID1, FAH, DCN, RFT1, DNMT3B, ACY1, ASPHD2, AKAP3, ADAM23, OR10S1, SDF2L1, SARM1, ATP1A4, SFRP2, SIGLEC12, STAT2, XPO6, PRKAR2B, NOL8, RHOA, ARMC8, PRSS50, PAICS, ATP5PB, ELP6,
TMPRSS13, POLG2, FAM91A1, SFXN5, SMCHD1, ZNF713, RGS1, BHLHE22, SGCE, ZC3HAV1, GALNT3, RMI1, FAM168B, RNF220, PDCD4, NAPA, IYD, LMX1A, XK, HMGA1, COL21A1, RABL2A, TIMM29, APIP, HSF4,
MYD88, SCAF11, TCHP, TBATA, LGI2, C10orf90, MAP3K5, GNB5, TMEM39B, TCEA1, MT1M, PCDHA10, COMMD2, ARHGEF9, DOCK8, CNTLN, CYP4V2, UNC45A, ARHGAP40, MYL12A, INKA1, GIPC3, TRGJP, ITGA6, RAD1,
QPCT, RUNDC3A, HAO1, SCYL2, RBM4, ZNF425, MATN1, VXN, TMEM191B, PYROXD1, ARHGEF28, ACTN3, KPRP, RPP40, CETP, ASPM, BAIAP2L2, PHKA1, IGHV2-5, SLC9A3, MAP2K5, PRODH2, HJV, FAM178B, FAM161A,
CCZ1B, CDA, SALL4, TMEM230, LSM5, CT45A1, DEMA1, DCLRE1B, SCEL, ZNF223, SCGB1D4, SLC24A2, CLEC3B, WDR90, ZBTB49, PHOX2B, FLVCR2, USP31, PRDM1, SPZ1, ZXDB, HAT1, CCDC178, SMIM36, GALNT7,
TIMD4, GIPC2, MLLT10, ADPRH, MTNR1A, WASHC2A, CNNM1, LMNB2, ZNF286A, ASTL, SERINC4, CLEC4E, SETD9, G6PD, RFWD3, MBOAT1, POU6F2, TRA2A, KLHL22, ITPA, PRAM1, UGT2A3, TRPV5, FZD2, CCDC9,
CCL27, EXOC3, CUEDC2, CASTOR1, NOTCH1, SLC25A30, NCLN, PPP1CB, HDAC4, COG6, RNF146, PRKAR2A, MGMT, FKBP9, PI15, RFLNA, COL5A1, SLC1A6, SMTN, SACK1F, EHD1, BMI1, FBL, C19orf53, ZNF184,
GNA15, SHROOM2, TBC1D32, LOC100505841, BTN2A1, AP3B1, DEFB129, INAVA, PIP4K2A, S100A13, ENO3, LSM6, RPP25, GPR149, FECH, PHAX, PPP2R3B, MRPL46, TRAJ47, KRTAP4-8, UBAP2, DDX3X, LIG1, GPR153, DAXX,
GPR108, NUDC, MTM1, CCDC88C, VPS26B, LRRC2, BTNL8, PDE7A, PRR34, SNRPN, NDUFB6, ADAT2, CCNC, ACOD1, NFE2L2, ABCC4, H1-10, MARCO, SNAI1, FEZ2, ZNF280A, BCO2, PHACTR4, ERC1, KCTD13,
PDSS2, ULK3, C5orf67, FAM13B, MAFG, SCD, MS4A1, RDH12, SLC38A6, HPS1, TMEM39A, DDOST, PREB, KCTD21, BACH1, PTGER1, PITX3, SYT3, SHISAL2A, DNALI1, NHLH2, CCDC33, TNRC6B, CDKN2C, ACTG1,
RP9, HEATR4, TOM1L2, TTN, JAK2, TEF, TSC22D2, MEIG1, CPT1B, ARID4B, MEF2B, ADAT1, VPS13D, GATAD2B, UGT1A4, TMEM271, DXO, PIEZO2, SERPINE3, NACA2, LRP10, ANGEL2, BORCS6, SERPINB11, CEMIP,
TCTN2, C1QL1, HGSNAT, CFAP74, PTPRN, ZMYND12, ZBED8, KRT23, S1PR3, PHYHIP, BAZ2A, CTF1, ERO1A, UBASH3B, TAF4B, OR6J1, TOR3A, HLA-A, NAALAD2, ARL6, C1QTNF8, NHEJ1, C16orf46, PPARGC1B, PPP1R1C,
MLYCD, AMZ2, COA4, MYEF2, TUBA8, SCP2, CHST4, FAM86B1, PBX4, BTN3A1, ZBTB20, BMF, SLC39A11, SLC37A3, DNAAF19, TPR, TNFSF12, LTBP4, CLIC4, GUCA1B, KRT222, DHPS, TFAM, SOD3, CSNK1D,
C17orf75, POLR1D, THOC6, SELPLG, HERC5, UBE2S, ADAMTS18, ZNF630, PHPT1, TMEM235, TGFB1I1, MAB21L4, FTSJ3, FHIT, NOX4, URB1, PAFAH1B1, TRPM2, ZKSCAN2, NBPF15, NOL10, RNF34, THOC5, ARHGAP11B, ADAM22,
RAB3IP, ARHGAP4, A1BG, CCDC142, DHDDS, GLOD5, USP12, MRPL58, SH3TC2, GALNT8, TRAPPC1, TP53, FBLN5, GJB2, DNAJB13, THADA, GDPD5, DBI, ELOF1, DDX19B, MALT1, TAS2R41, PLEKHM2, YAP1, TMEM161A,
CDC27, DRC5, NXF3, RHEB, NUDT18, PIK3C3, ADSS1, HSH2D, IMMT, CD28, ANKS3, PRELID1, CNTN6, SULT1E1, S100A7, B4GALT4, SUMO4, CA4, TMEM179, DRAM2, NUP54, KBTBD12, MINDY3, TMEM26, YWHAB,
BTN2A2, PSMB4, INF2, ERAS, DCAF6, TBX18, HTATSF1, MAGIX, FLI1, ME3, NAP1L4, HLA-C, SLC25A18, WDSUB1, FAM151A, NTN5, SAV1, SLC7A6OS, CHAF1B, LRGUK, TJAP1, ENTPD3, MAGOH, PARP9, C22orf39,
FKBP1C, ANKRD31, ERMN, BNIPL, KIF7, CMPK2, KDM4C, RIOK1, ITGB1BP2, FAM222A, SLIRP-OT1, GFOD2, CIMAP1A, ARL5A, NIPA2, LRRC31, PRELID3A, TXNDC5, GPC5, PLK4, SLC6A6, RSPH4A, SOAT1, GRAMD1B, STAC,
TCP10L, ZFP91, KHDC3L, RNMT, AGO1, MAP1A, WBP11, PHB1, LCP2, IGHA2, FOXB1, RDX, BIRC7, UBE2D2, ORC2, C8orf74, ANKS6, RPS26, VAC14, HIGD1A, RAB43, ZNF736, ETFB, SYT2, NUP42,
CYP27B1, SMAD6, C1orf52, NPHP1, PRR15L, GOT1L1, TMPRSS11D, NRP2, NDUFS5, THAP4, SLC25A39, HNRNPL, ANKRD13B, DNAJB5, DCBLD2, NMI, RNF169, TNFRSF12A, C3orf85, FOXF2, KLF16, LDLRAD4, CLCC1, MYL9, ELMO2,
GBGT1, CDS2, RDH13, EDN1, ERN2, AK2, ZRANB3, USPL1, GLI1, NSUN2, UBFD1, NES, MARK2, CSTF1, TGIF2, RBM20, COL24A1, GJB5, RUSC1, CSTA, CHEK1, RTL5, ANKRD40CL, SAP30L, TM4SF5,
KLF2, FGF2, HNRNPDL, NMB, ART3, CDCA7, CASTOR3P, HIGD1C, MAP1LC3A, KCTD5, AMN1, VAPB, CHI3L1, DTD2, SIDT2, DLX4, MRPL1, LGMN, CPNE1, THBD, HAGHL, ATP5PD, BANF1, DZIP1, L1TD1,
ETFDH, CFAP161, KLRC4, SF3B2, CHKB-CPT1B, PKN1, CDK5R2, KRTAP17-1, PODXL, ST6GALNAC5, MYH13, BTN1A1, MYBPC1, CASP7, STXBP5L, RPL7A, KCNN3, N4BP3, ARF3, KIAA1549L, STRAP, OAS2, SEC14L1, COX18, HAPLN1,
ZNF316, CDK8, ADH5, BICDL1, PKD2L2, C6orf52, CBX8, TELO2, AGXT2, COX6B1, KRTAP4-3, ITPR2, DESI1, EIF2B3, TRBV20OR9-2, IMP4, LSM7, MICB, TBX20, DFFB, ZNF385C, CLDN19, ZNF680, OR9I1, SMYD3,
APOOL, ZNF300, HTR4, CRTAM, SLAMF7, UBE3C, MLF1, DDX10, SUCLG2, CAVIN2, RBM6, NMS, RNF175, MRPL39, CLDN2, APBA2, DALRD3, SYNE3, YWHAH, MAN1B1, GPATCH3, SHD, HTR3C, KIF20B, SH3BGRL,
TRIM16, GASK1A, PPIA, DBH, DNAH9, HAVCR1, SIX3, TMEM212, PAK1IP1, HEATR5A, GXYLT2, TOM1, SLC16A9, CACNA1E, EYA4, TMEM150C, LUM, NOTCH4, RRAGA, CTTN, EIF4G1, AOC1, STRIP1, RPGRIP1, TAT,
ANKRA2, ALKBH4, RASGEF1B, TEPSIN, RABGEF1, RAMP1, VCPIP1, FSAF1, ZNF773, TARBP2, PABPC4, USP47, POLR3G, RNF152, ZBTB34, HSPG2, MED27, GALNT12, MOXD1, STYK1, SLC4A3, PLEKHB2, ERLIN2, KANTR, TRIM72,
CYREN, SLC27A2, ZNF595, PPP1R1A, LRRC23, ESR1, IGLV1-40, BRF1, ARHGEF6, ARPIN-AP3S2, DMGDH, CMTM4, CXCL12, IZUMO1, PM20D2, ZNF837, ZKSCAN7, BARX2, RPA2, MINDY4B, KIZ, LDHAL6A, TRPT1, RPS10, TBCB,
GFM1, SLC22A25, MRPL42, ZNF700, FRS3, PCNX1, CFAP70, R3HCC1L, DCTPP1, LINC03040, TMEM45B, ZNF217, SKAP2, HORMAD1, LGR6, HENMT1, LENEP, RASEF, HSPH1, GNAL, SPATA2L, RYBP, TBX21, UBE2Q2P16, STC2,
FBXO11, FAM20C, GSDMC, SLC6A4, CACNG1, RAD51C, SLC35G5, TGS1, STX6, GRB10, MED19, SNX30, CS, VAX2, MEST, USP24, DELE1, TTBK1, PTP4A1, TOP1, TMEM256, SLC30A3, TRAV6, GTF2E1, LSM8,
ARRB1, CBL, DLX2, IRAG2, TRPC3, PAMR1, SH3GLB2, PJA2, ERN1, ZNF280D, GABARAPL2, SUMF2, CCNP, CCDC110, JMJD8, DOCK7, H2BC4, HPX, NXPH3, WASF2, SLF1, PMVK, ZNF486, ARHGEF1, PAQR9,
SEC31A, LAMTOR4, ABRAXAS1, AGA, TRAC, VPS11, THSD4, TGFB3, ZSWIM3, HYOU1, TRAM1, CPA4, SGK2, GNAZ, SLC27A1, AQP4, POLD4, L3MBTL1, SGF29, WASHC4, SKA1, COL4A4, LGI4, NFKBIB, GSTM2,
ARMH3, HOXB8, SMPD3, RPE, FAM13A, ANXA8L1, LDLRAD3, LAX1, G3BP2, MAP2K7, FLII, HGH1, FBXO7, RAP2A, INPP5J, UGT1A1, CFAP65, CCDC34, PIGS, ALDH3B1, TEN1, HK1, KLF15, PAPPA2, DSN1,
TBP, MRO, GON4L, COMTD1, ABCC11, MACROH2A1, ABCG4, TG, HNF1B, SP1, EDRF1, ICE2, PFDN2, RYR1, IRX3, LRBA, NCAM2, NAB2, KNTC1, PFDN5, TMEM139, NALF1, FN3K, SPEF1, PSMA3,
MPP7, TRBV5-6, CDCP2, TGFBR1, BRAF, SUSD3, NRBP1, INSYN2A, CMC2, TMC1, EXT1, TMEM214, DYNLL2, ALDH3A1, ERG28, IP6K2, SENP5, TPK1, TCP11L2, UNC45B, RRM1, THRA, CLCN1, STN1, ZPR1,
PPP3CA, FIZ1, BTBD1, GRIA1, C1GALT1C1, DHX40, NEU1, PPP3R2, ANLN, BDH2, GPR3, SPTY2D1, VCAN, WDR5, PACS2, CUL1, ZFHX4, MTERF1, KDM5A, ADM, CIDEC, TMEM156, ZDHHC22, TSPEAR, IGDCC3,
RPAIN, VWA1, ALG10, FGL2, ITGAE, DAZAP1, BOP1, NKIRAS1, S100A4, SRGAP2B, SLC39A6, GALNT17, CD52, ADA, VCAM1, TTC38, YWHAG, FBXL9P, EXOC8, H2AC21, LRRC41, CEBPB, HGS, PYGB, OCC1,
PSMA7, PRR11, SPRED3, PLEKHH3, DOCK4, HMGCS1, ZAR1L, MOB4, LIMK1, MAP3K11, RHNO1, AQP9, SPIN3, POU3F3, RASA1, ELF2, ANKRD13D, ANKRD26, CDKL3, CHRNA6, PLIN5, BLOC1S3, TLE3, PTPRC, PROC,
RNF212, TBL3, DNAJC2, CHRNB1, GREM2, GSKIP, PCDH10, CCL15, IL1A, CASZ1, TAMALIN, SEMA3B, TH, ST6GALNAC6, MBOAT4, TRAF3, LIAS, METTL4, INTS8, GCDH, TMEM237, GRIFIN, CFH, C1orf141, ZNF546,
GRIP1, TEX30, RNF13, ZNF471, NUCLEOLIN, DLG5, INCENP, IGSF3, CA7, PTBP2, SRPX, SAMHD1, ADORA3, C21orf58, IGKV6D-41, PRPF8, CNNM2, RUNX1, SLC6A8, BRINP2, RAB7B, CLINT1, HPGD, ILK, APOBEC3G,
HOXA6, RPGRIP1L, TEX29, POLD1, CYC1, RBM4B, H1-5, NRG1, RET, FBXO5, TSPAN17, ARHGEF2, HMGN4, FAM47E, TRBV9, AP3B2, POMGNT2, PPP1R9B, CRACD, VPS45, ACAD11, EWSR1, UBL5, UBXN8, SCFD2,
TMEM187, ZNF48, C22orf31, PLCB3, GPRC5C, C5orf34, RPS15, SRSF2, CD164L2, ITGB4, FADS2, PELI3, JDP2, EVPLL, PPP1R11, EXD2, BMP6, TARBP1, MRGPRF, EHD3, TACR2, LMLN, ZSCAN10, ATPSCKMT, MDM2,
CTDNEP1, KANK1, RLF, SMIM33, CFAP52, MTHFD2L, TSHZ1, CD276, PDK3, ABI2, SLC25A3, ATF7-NPFF, RPN2, RTCB, CST7, FBXO31, CHD8, TTC1, TRIM62, ALK, DCTN6, SLCO6A1, SIRT4, ACTRT3, MRPS17,
MTCL3, PCDHB13, MAPK4, ACOXL, BPIFA2, JPH1, APBA1, ZFP64, SELENOM, TMC5, DPEP3, EFEMP1, CROCC, RTL3, CD300LB, PSMA5, SLC35D1, MKNK2, EDDM3B, SRCAP, TBCA, TBPL2, ARL6IP1, ICMT, DAND5,
ZNF804B, CPXCR1, RSPO3, ZPBP2, ARMCX1, YPEL1, CDK1, MAGEA11, DBX2, LMBRD2, NRIP3, ZNF641, SEC14L2, AK4, CBARP, COQ8B, SLC25A33, RAD54B, ZIC5, TIMM23, MKNK1, CATSPERG, GPC6, AVIL, PYHIN1,
ERVMER34-1, HRAS, HDGF, MTFR1L, PABPC1L, WNT10A, CKAP5, PNRC2, PLCD1, OR4D5, CLEC9A, TTC9B, VIT, PRUNE1, C1orf146, DGKA, SLC25A24, TSPYL4, SNX33, SYT7, NDUFV3, LRRC63, PLAA, SLC2A9, ZDHHC5,
SEMA7A, IGLV7-46, APELA, PRKAR1B, CLPTM1L, DHRS12, SPATC1, GGH, MRPL40, ZBED11, PRCD, ADRA1A, ACER2, RNF111, NPW, DERL3, MORN5, RHOU, KIF3B, SEMG1, IL1R2, CASP4, UFM1, FGFBP1, DMRT1,
ZMAT2, CSF2RB, ZNF343, SIRPB1, CHFR, DOCK9, PLPP7, CIMAP1B, RASSF2, PTGDR, CDHR4, MFAP3L, SETD4, ARFIP1, LSMEM1, MRPL51, MIF, TAF6, STARD9, TRIM31, ADRB1, TPPP, DPYSL3, EIF4G3, GPR141,
NR5A2, PFDN6, PRDM14, AVPI1, TULP1, XRCC4, FASTKD1, BBOX1, LCP1, RFXANK, ZNF598, EGR1, TXNL1, MAIP1, ICA1, HOXD12, UIMC1, BSG, WDFY1, CARD10, ZNF623, BANK1, EIF3K, EDC3, SLC17A9,
ORM2, PNKD, NUDT16L1, KCNJ8, FMN2, BLTP3A, CATSPERB, TMEM165, SNRNP48, FBXO25, TFF1, DAOA, RFC3, VANGL2, AKNAD1, PNPO, APOBEC3A, SCARA3, DYNC2I1, GSR, C12orf43, UBR1, CAMSAP2, ARFGEF2, UBE2G1,
CCDC83, ZMYM3, NOS1, TSPAN15, GPRIN1, GLRX, DNM3, IGFALS, STAT3, KLHL21, MAP3K7, LUC7L, SCN3A, C11orf71, ZNF568, NBEAL2, UMPS, ATOSB, CCDC59, MAP2K3, LRRC71, CLIC3, GCH1, C2, OVOL2,
MED1, AVPR1B, ANKFY1, ALOX15, ZDHHC3, FANCB, GPR101, ZNF273, CTSF, PNLIPRP2, POM121C, MN1, GDI1, DNTTIP1, CCP110, CCDC117, TTR, OSBPL9, BBS12, LRRC9, CPEB4, SLC35G2, FMNL3, TBC1D4, OPCML,
NFKBIA, PUS3, TSNAX-DISC1, SLC1A2, ZNF141, KLHDC4, LGALS2, ATRIP, PNMA8B, UBE2F-SCLY, BBX, BPIFB4, FSCN1, STON1, DPH6, ADGRG4, RPL10A, UBL4B, TRO, LMF2, USH1G, MAST4, TESPA1, ABCB6, HDGFL2,
IFI44L, MT-ATP8, MAGEC3, PKHD1, P2RX5, SPECC1, ALMS1, ALDH9A1, RNASEH2C, PRG4, BRCA2, SPDYC, WDR81, SFMBT2, ISG15, TPSG1, TNFRSF11B, NAAA, KRT76, FKBP1B, ASB6, ZNF487, INTS11, SLFN13, ASB14,
PPIL3, AMH, ABHD2, ADH1B, EIF5A2, ERFE, DNAAF6, RPL23A, OSM, STAC3, S100A14, RFK, CNKSR3, PPP2R5D, ZNF613, FOXP2, OPLAH, CHRNA1, RNF20, PAXX, GALC, TIMP3, CYP1A1, TMED9, IQCF6,
CDC37, FAHD1, EVA1A, NUDT9, CENPK, CDCA5, RGS14, FAM149A, HOXD1, TSACC, MDC1, ATG7, EOMES, RPL34, POLL, VTI1A, COX5B, SLC38A10, VIPR2, RGPD2, KIF11, LIX1, CCN1, CFL1, SREBF1,
PRRC2C, ABHD15, PRRC1, EYA1, YPEL5, GPS1, IFI35, RBMXL1, LTBR, SCG5, SIAH1, RHEBL1, NUP210, CMTR1, MDGA1, ISCA2, CD58, MAX, ZDHHC15, UBALD2, RPLP0, CKAP2L, ARHGAP10, ZNF276, GSX1,
SRP68, UTP4, GRIK2, GPM6B, NPEPPS, PNPLA8, MYO1G, DSCAM, TLR4, LRG1, RNF217, KLHL35, SLC38A4, NAB1, ZNF556, EIF3M, AMT, ATP2C1, SPRED2, ERCC6L2, ALG3, EFEMP2, HBEGF, TSNAX, CPA1,
CHRND, PROX1, PRDM6, FAIM2, RNF227, PANX2, ZCRB1, TBX3, BLMH, P4HTM, ANGPTL7, AARD, ASCC3, IER5, CEP68, USF1, ADGRG6, CYB561, AQP10, TRIM61, NYX, DAB2, WDR55, ADORA2B, CUL2,
CFAP54, TPM4, STK32C, COL4A6, BRINP3, ANKS4B, USH1C, EPB42, TSNARE1, RPL8, PTPN18, NUDT6, RBM5, NLGN2, PEX6, FKBP14, C16orf54, DNAJC17, AHCY, PEMT, STEEP1, ALDH1A3, DNAJB14, SLC26A8, UST,
ZC3H8, ARHGAP33, ZNF672, RAI14, UBE2E2, POU5F2, IL17D, CLEC2B, PNPLA4, VIM, NPC1, TICAM2, POLR1C, DHX36, GUCY2D, OTP, GBA1, TOP3A, C11orf21, ZSWIM6, FANCM, CTPS1, PKDCC, CD14, CDH23,
ZNF385A, BCL9, ZNF230, RCAN3, SPPL3, FAM181B, OFD1, ATP6V1E1, ARHGEF10L, LILRA4, TGFBI, CRABP2, ZMYM4, SNX10, TNNC2, KRT6B, RXFP1, FOSL2, PDGFRA, ARHGAP42, SMAD7, SCG2, ANKRD49, LAMA2, ART4,
UFSP1, REPS1, ZNF85, TRAJ35, AARS1, ARHGEF37, TFDP1, IQCC, MB21D2, LCN9, VMA12, GEMIN6, KLF4, POLR3K, PIRT, FBLL1, SLC30A4, ZNF766, UCKL1, CCL22, HERC6, PLEKHA5, MSMO1, DAP, TSC2,
FXN, EPHA10, TCOF1, PCDHB12, PAFAH1B3, PLPP4, ESRRA, TUBGCP3, ALPL, LENG1, CCR9, RPLP1, AKT3, TP53I3, UBE2R2, CCDC184, CTBP1, DPH5, WDR77, GNL2, SORCS3, ZNF615, NYAP1, PCDHB14, CAPZB,
SP110, FKBP6, LRIG3, DBT, PCDHA4, SRGN, NCF4, REDIC1, OCEL1, TSPAN3, PIGZ, CSTB, RAPGEF1, PTPRR, CPSF4, DENND1C, CAPN7, COA1, CYP2C8, HSP90AA1, DUOXA2, LRRC14, ZNF526, SETDB2, WARS1,
RTN4IP1, OR1F1, CCDC47, SLC25A17, SHE, APLN, ZNF551, NTRK1, E2F1, BARHL2, SPMIP4, PSMD9, MAEA, TACO1, RNF181, SKP1, DEFB123, ZNF74, PAWR, ID4, BTNL9, TRIM7, HDAC10, TM6SF1, PSMB1,
TNFSF8, MBD2, CGN, SSX5, RNF187, CCDC198, ACP1, SELENOW, MIR9-1HG, TRBJ2-5, CCDC28A, DNASE1L3, VPS25, CARD9, SUV39H2, GPAT3, CD151, ERICH5, POU5F1, ADM2, MMP26, IPO5, MOB1B, RC3H2, CLEC4C,
TMEM72, IGDCC4, ZNF268, TRAV12-3, KDM6B, IGLV3-10, PIGT, KLK4, LZIC, IGLV3-21, LIMCH1, ZNF780A, NIBAN1, CSE1L, USP37, DGCR6, NUP153, NEUROG1, SCRT1, DISP2, TVP23A, SPNS2, RIOX2, RSPO1, ZNF133,
ARHGEF4, SMNDC1, ZNF10, SPINK13, ISOC2, FGF9, PARP11, FOXO6, FBXO30, KLHL23, PTGES3, C2CD3, GTPBP2, SPDYA, MKRN2OS, SHOC2, PCDHGA2, SIN3B, DRC2, FITM2, STRIP2, SLC7A7, FBXW5, NUDT13, TOPAZ1,
CCDC6, MOV10, TRMT61B, BOLA1, CYP1B1, CALHM2, NOA1, DNAI2, KBTBD6, CREB5, CTPS2, ZNF229, KDM3A, TOP2B, SFRP1, PKN2, SGO1, MFSD2A, POGLUT2, ARHGAP5, IQCF3, THEM5, GSTM4, CDH9, POF1B,
QTMAN, C1orf226, POP5, TANGO6, ZNF554, ANO7, BAZ2B, SPATA22, LCN12, COA6, CNOT6, RGS5, SLFN12L, SLC16A12, GPC4, CXXC4, CHMP5, MARCKSL1, HPRT1, ATRX, BUB1, MID1, KNCN, TSC22D4, SLC52A1,
DENND2C, GPKOW, EDC4, OR9Q1, LMAN1, PIP4K2B, BCL2L12, HSD3B7, ZNF573, CDC42EP5, STT3A, ST6GALNAC2, RAB35, ANKRD62, STUB1, MYBBP1A, DCTN5, DHRSX, AKIRIN2, ELOVL5, KRTAP26-1, FOSL1, ZFR, DEF6, KTN1,
ALDH3A2, DESI2, ZNF829, DLD, CSNK1G3, SCN4A, EN1, MIXL1, EVL, C9orf78, P2RY6, RTL8A, MATN4, LAMA4, CRY1, KRR1, PRELID2, FRY, RNF17, SIGLEC15, EDA2R, SH3D19, C9orf40, LILRB2, KRT5,
NPB, EPPIN, MCTP1, CNOT9, CERS4, MIMS1, FAM89B, TRMT11, SBK2, GFAP, UBE2K, HMGN5, ARL11, SCPEP1, CNOT4, XKR7, DHX38, PARP15, SF1, MIGA1, ADAMTS8, GLUL, CACNB4, ELMOD2, RAB11A,
CEBPZOS, L2HGDH, ERO1B, NR2C2, ACP6, CFAP410, INS-IGF2, ZBTB45, OR14A2, SLC28A3, PPIF, MS4A4E, THSD1, SPX, POLR1F, RB1CC1, AGTPBP1, VSIG8, WTAP, PPP1R36, DAO, PSMA2, SREK1, FGFR4, CHST6,
CNOT3, RXFP4, ATP6V1F, MUC19, LEO1, ARL8B, INSC, B3GNT5, HPCAL1, GALR3, TUBA4B, ETS2, SNAPC3, PTGFR, PPP1R18, UBA52, MTHFR, ZNF529, POLR3GL, LMOD1, ANXA8, RAD17, FIGNL2, CHD7, ARHGDIA,
MAGEB2, DUSP28, GPR34, FRG1, FAXDC2, NTN3, B4GALT7, AHCYL2, PLXDC2, CD63, TRAV9-2, WDR7, CEP20, PPA1, NFAM1, CHERP, PACSIN3, ANXA7, SERTAD2, FKRP, TEAD4, UMODL1, ZRANB1, RAB11FIP5, KRT7,
GDI2, SLC29A3, RBBP6, SWI5, TCEANC2, RBBP4, PRKAG3, ZAR1, DISP1, ZNF850, RANBP9, CCDC163, REXO1, ATP6V0A2, TROAP, MBD5, CYP21A2, PITPNM3, ZNF473, ETAA1, CIMIP5, GPR19, KHNYN, ERI3, RNF44,
SLC25A16, RGS18, CFAP20DC, COL6A1, APOA2, SELENOI, INSIG1, ARHGEF33, AEN, ARSG, MPL, RAB22A, CPXM1, POLR3H, FANCI, IER2, RNPEP, KRTAP2-3, CEACAM4, KDM6A, NUBPL, ANXA2, CNTROB, DPYD, RBSN,
AJUBA, MMP17, EMG1, MED9, TEDC2, ANXA3, AKAP5, CFAP58, BNIP5, POLM, TIA1, ZNF397, ZNF37A, GP1BA, SP140, PDK2, ITPKA, ZBTB10, CYFIP1, NOL9, CECR2, MOB3C, PCOLCE, ANKRD23, HOXB9,
TMEM223, NCSTN, ZDHHC6, CLU, TNNT2, RPN1, KPNA2, SOCS7, MRAP2, LDB3, TCF7L2, ZNHIT1, MRPS24, DFFA, DOT1L, GH2, ZC3H15, B4GAT1, KRT78, SLC5A9, CYP2E1, NFE2L1, PPP2R5A, TBX15, SLC38A9,
KCNA3, TNPO3, BFAR, IL17RA, PCDHGB3, GPX8, IGLV9-49, GRWD1, TTC33, SCRN3, SORD, RBM14, GRP, OLIG1, MT-ND5, PROSER1, HECTD4, C4orf54, SLC1A5, LSM2, GAS2, PIDD1, GPX3, BABAM1, PARPBP,
SART1, FIRRM, PMEPA1, PCSK7, CCNA2, WDR45B, HRCT1, NUDT21, ZNF347, RGS12, SEZ6L2, C19orf84, CCNE2, CFAP36, NCBP1, MAPRE3, NADK2, ASAH2, DBNL, BMPER, EDDM3A, SP6, TASL, PSEN1, ERMP1,
TJP2, NMNAT2, TMEM63A, DOLPP1, DNAAF5, SDR9C7, ZSCAN26, HDGFL3, PAIP2, SUPT6H, STK16, PCMTD2, POTEH, STXBP5, ZNF530, FOXR1, UTP18, DIDO1, PIK3CA, DDTL, B2M, DDIAS, TRAF4, PCGF3, ARHGAP39,
KATNBL1, CYSTM1, ZNF41, CRYBA1, UQCC4, PKP2, FCRLA, ZNF25, OR13G1, XXYLT1, KNG1, NME1, DKFZp434P228, LYPLA1, RSRC1, KIF2A, ATRN, HSPB6, ROCK1, FANCD2, BDKRB1, UMOD, CDC23, ECRG4, TAS2R14,
YPEL4, IFIT3, SHLD1, LARP7, KCNK18, FBXO45, LMF1, GPR20, GAS6, TMC4, SRPK2, G6PC1, HK2, EXOSC3, MCM3AP, PNKP, CYCS, TENT4A, RNF213, NLRC5, ANKUB1, VDR, GRM6, PHKG1, FBXO2,
ATP5MJ, VWDE, CIZ1, ANKDD1A, PCDH15, DTD1, DYNC1LI1, PFKFB3, TICAM1, SRR, DBN1, SLC7A9, TMBIM4, PDCL, BRAP, MMADHC, ZFYVE28, B3GNT7, SLC35C1, MMRN1, DIO2, CFAP99, ZFTA, TMEM109, GOLM2,
RELB, TESMIN, ZFAND2A, RMI2, ERVK3-1, PRL, ALOXE3, TMEM87A, C8B, PSMA4, AZIN1, SLC11A2, RALB, AP3D1, RADX, ANKRD17, GRHL1, SLITRK1, SERINC3, CABP1, KCNQ1, TMEM97, DPF1, PROKR1, ENOPH1,
CCDC159, THEMIS2, ZNF701, OPN5, HACD3, CAPNS1, OSTF1, PEX14, PAK6, SGCZ, CAND2, H2AC20, CSF1R, PLOD1, HSF1, ZFP36L2, PDZRN4, GK3, CLNS1A, PSMF1, FOXA2, RHBDD3, PDE8B, GBP1, ZSCAN29,
ERBB2, F9, SLC15A2, NAT10, CH25H, DIABLO, FGF20, SOAT2, GNG10, WNT9B, TRAJ42, ZXDA, GIT1, VARS1, METTL9, ANKHD1, PPP2R1A, DRD5, EVC, ISL1, SPATS2, FGFBP2, PTTG2, TLNRD1, MAGEB1,
NAV2, CSF2RA, NRXN3, FAM217B, SFSWAP, TMEM144, STAMBP, DIRAS1, DNAJC28, SYCN, BBS10, SARAF, CEP19, PUF60, SANBR, ZBTB21, KLHL26, ATRAID, EFHD2, PRR20D, VWC2, COL28A1, MTHFSD, CTDSP2, TIPRL,
PTGER3, IFT43, SYT9, DECR1, SYTL3, SF3B5, LAP3, ITGAV, PCGF1, RSPO2, LUC7L3, SCD5, PAFAH1B2, SLC24A3, P2RY13, ZNF432, ANXA1, ANP32A, CXCL11, GDAP2, VCF1, NQO1, PTGIR, AUNIP, MTUS2,
DCTN4, KANSL1, SH2D3C, SLCO4C1, EDIL3, TRGJP2, DCX, SOX21, PIF1, MED11, ENO1, CALML5, ACYP2, ALCAM, PLCD3, GNAQ, PEX3, NTHL1, FBXL12, NIPSNAP2, SP100, ACSL6, THAP9, RHOV, CXorf65,
FGGY, FLT1, HTATIP2, COX10, PRLHR, BTBD16, WDR47, GUF1, MTARC1, USO1, GLIPR1, TSEN34, ZNF501, ZNF8, ZNF75A, MCRIP1, GPR17, LPIN2, PRDX5, DLK2, CORT, ALG2, CAMKV, DTX3L, OR8J3,
NKX1-1, RP2, DCLRE1C, UPF1, RTP4, LIF, ADGRF5, RASSF8, LKAAEAR1, BRME1, MT1F, SV2A, PI16, NOS2, RBMS1, ARL3, EMP1, GSDMA, SLC25A14, ZNF326, CRYGC, CHST7, RRAD, PODXL2, WWP1,
KREMEN1, ZNF331, LAD1, TRAF3IP3, STRADA, CLC, MIEF2, BBLN, IL5RA, GDF6, SNCB, CHST13, FRRS1, PSG11, GPX1, PCDH20, THAP10, ENTPD1, UBE3B, CCDC149, SARS2, RNFT1, GAP43, INA, SNIP1,
FIP1L1, IFNL3, MATCAP1, WDR87, GNPDA2, EFHB, ITGA5, EPB41, HYAL3, AMER1, BIRC3, CASS4, CHPT1, RCC1, PRM3, CCKBR, KLHL29, RCN2, TCIM, IDH3G, GPA33, NT5M, TTC39A, SGIP1, GJA3,
MEX3C, WDR59, NR2F6, GFM2, PPP1R21, FMO1, MRPS27, IGLV3-27, CENPM, ULBP2, NEXN, YTHDC2, ZFP30, TMEM178B, SETX, ZFYVE19, FAM240C, TMEM14A, ZNHIT3, TRMT10C, CA14, PDE5A, MAD2L1BP, PLCXD3, PIERCE1,
HMCN1, NCKAP1L, DUSP21, UGT1A9, CELF1, ROBO1, ORMDL1, SLCO4A1, AIMP2, STEAP1B, RGS9BP, VEGFC, CHD2, PCBP2, ST3GAL3, BMPR1A, ZEB1, CSRNP2, HPD, TRMT1, DNAH10OS, PET117, HEY2, FAM227A, HOMER2,
SDHC, AIPL1, DCAF5, RP1L1, AK6, STMN2, IGKV1-8, LRRC28, CYRIB, PEAK3, SLC3A2, TSC22D3, STXBP3, PEX1, ARPC2, OTX2, POP7, CEP128, TRIM13, CUL7, APOA4, RTEL1-TNFRSF6B, KTI12, PC, KRTAP12-1,
TMEM44, EPB41L4A, TAC4, ELMO3, CT62, DYDC1, ASF1B, KPNA6, TRIM21, ATP5F1D, NUDT1, SNTG1, UXS1, PLSCR1, SLC26A9, SSTR1, PHLDB1, TRAJ45, WNK1, G0S2, CLDN12, SLC15A3, GMPPA, DYNC2H1, RAVER1,
FSCN3, SARNP, UCN, DHX34, POR, ACAT1, NBPF26, AXIN2, SCRIB, CAP1, PRAG1, DPEP2, NKX2-6, SH3GLB1, MAMLD1, C1orf54, RYR2, PSENEN, ZNF782, ENKD1, LRRIQ3, MED12L, SLC26A4, ZNF354B, OR10H2,
ERAL1, FAM9B, SCGB1D1, FBP1, ANKS1A, ARHGAP35, DNAI3, C1QTNF6, PTGDS, POLR2K, ZNF444, OR4B1, MOCOS, CSRP1, RALGPS2, LDOC1, ZNF689, TAOK3, ADAM19, TRAPPC2, CYP4F11, COL13A1, CDC42EP3, RAG2, EED,
ZNF215, DIP2C, PI4KA, ANAPC13, CD99, THG1L, JMJD6, TUBA1B, OXTR, ZNF620, ZNF559, TMEM250, PAK2, CWH43, OPHN1, HSPA5, ZNF648, SNRNP200, PIGP, ADAP2, ARV1, JMJD7, LRRFIP2, INO80C, TRBV30,
VAT1L, TAS1R1, ZNF132, GALNTL6, FRMD4B, EPS15, KHDC1, EIF5A, ZNF429, LRP6, KLHL5, TBL2, RPL35, SIRAL2, TTPA, ATG4B, FAN1, TMC8, ILDR2, IL40, MFAP3, BEST3, PROB1, WIZ, TMEM78,
SAMSN1, COPS9, TRPM1, DSCR4, TDRKH, KCNIP1, UBD, CFHR4, KIF23, CRLF1, EIF2AK4, RAB28, GSG1, SYCE1, SFT2D2, GOLGA2, LHX8, NPRL2, ZNF662, OPTN, LHFPL2, SULF1, PRB3, LSM10, RAET1G,
BICRAL, AHCTF1, PRR3, SIX6, PLEKHH2, CDK2AP1, POLR3B, PIGG, TLR9, PCDHGB5, INTS14, KDM5B, FLT3, VSX2, USP15, EXOC1L, OR52A5, UBXN7, MALRD1, TNPO2, SNPH, PYM1, TNFAIP8, ZNF644, PRPF40B,
DBNDD1, U2AF1, NKAIN4, APOH, NECTIN1, GLYATL1, CD209, SPIDR, CCNL2, CEMIP2, NELFA, ACP3, KCNAB3, CLDN3, KLF9, CACFD1, PLEKHB1, IGHMBP2, ZNF416, NOP16, PPIL1, MRPL55, UNC5B, CDHR1, C1orf210,
PLGRKT, SETD2, EEPD1, WSCD2, CCDC43, RBM41, PLEKHF2, YIPF3, RBP7, KIAA1671, CDS1, ARL1, FLAD1, SERAC1, KCNJ15, FBRSL1, BACE1, PCED1A, CASP6, KRTAP13-3, LNX1, ADORA2A, MRFAP1, TOR1A, CDK12,
ANAPC1, HS3ST3B1, GLYATL2, ZNF420, CYTH1, CCL13, PRKCI, ELF1, MTARC2, COL2A1, OGFR, SNX22, RPS2, EIF3I, PAXBP1, KIF21A, CYP27C1, PALS2, CNPY4, SRRM3, RSKR, CFAP300, ETNPPL, XIAP, SENP3-EIF4A1,
AQP2, CHGB, CC2D1A, ZNF345, CHTF18, TMEM14C, TUBB2B, ZNF335, CNGA1, NABP1, MALSU1, HTR6, KIAA1614, TNFAIP2, CYTH3, LRRC20, XAF1, FGF7, PIGQ, FAM78A, TIAM1, ASMT, PRKAG2, PKD1L1, ZFP2,
SMOC2, PPP6C, USP48, RUFY3, SFTPA2, OOSP3, SLC35F2, ZFYVE21, IL36R, ATP2B1, NSFL1C, SNRPA, EIF1, EHMT1, TMPRSS15, PHF19, TRIM5, TNFRSF10D, TPCN1, C18orf21, DOP1A, RAB7A, LSM11, MEOX2, ERF,
B3GLCT, TECR, RNH1, ABLIM1, CD247, CGNL1, HM13, NAGS, MTMR2, WFDC10A, PBLD, PLBD1, IFNGR2, ZNF772, KBTBD3, ELOVL1, MTMR3, KCNB2, ARMC7, AARS2, ZNF536, TEX11, CTDSPL2, CCND3, NOP56,
IREB2, PKIG, RPP30, TMEM275, RELA, KRT40, NOTCH2NLA, CAMTA2, SOCS1, SLC22A11, RSL24D1, GTF2B, IFT20, ATAT1, TAPBP, ZDBF2, C1orf159, IVNS1ABP, AGXT, RNF166, SULT2A1, KCNJ3, ATG101, DLGAP4, YKT6,
SH2D2A, CRY2, YWHAQ, MEF2A, IGKV1D-42, KANSL2, EFNB1, TFEC, PAPOLG, MZB1, LPXN, MMP7, PEDS1-UBE2V1, MEGF6, MAP2, FOLR2, FTMT, ITSN2, MTFR2, ABHD16B, PLS3, DOHH, DNAI7, NEO1, LRRC52,
IL17B, PODNL1, SPAG8, CREB1, TUT4, BCAT1, DPY19L2, GYG1, ZNF511-PRAP1, CDAN1, BRWD3, HHIPL2, SMAD2, GIPR, ZBED3, CCDC14, VPS37B, TM9SF4, AKIP1, COL16A1, UNC80, SEC11A, HLA-DMA, RCBTB2, MAOB,
GFOD1, PORCN, SPEM3, ST3GAL1, NPY2R, COG3, USP14, CENPC, ASB5, PARK7, BAG1, MUCL1, UTY, TNFRSF4, ECT2L, GPX4, LRRC19, CCNQ, XKR6, RBP1, MARS2, DKK2, YIPF4, IRX5, RBM38,
SF3B3, SLC30A6, DLL3, ALAS1, FAM20A, FURIN, FBXL5, UTS2B, CDC14B, THSD8, PEX11B, ADAM12, MLLT11, ZNF282, PF4, CACNA1G, HADH, DHCR24, SZRD1, NDUFS1, ZNF708, KCNA1, SURF2, OOEP, RELCH,
TMEM256-PLSCR3, DCUN1D5, ARPC1B, CLIC5, GREB1L, CTSA, RIOX1, CFAP47, ARL4D, GDF10, PPP1R27, RBMS3, TRIM33, HOXC13, CHD3, PLA2G15, RNF19A, UBP1, GABBR2, FZD6, COQ5, EME2, FGD4, AVPR1A, GPCPD1,
LRRC27, NSDHL, CENPS-CORT, GUK1, SRSF7, CYB561A3, NPAT, ARPC4-TTLL3, TK2, ADHFE1, CHRNA5, KBTBD2, BMAL2, ADPRHL1, TRNT1, FAM182B, STMP1, AMMECR1, WNT3, PLSCR5, SPSB2, IFI16, SNN, FAM171B, ST8SIA1,
SS18, PTPN23, SCOC, KLF3, NOS3, CYBC1, ENO2, TMEM218, NSD2, COLQ, TLR6, PALM3, MT-ATP6, CCDC194, MBD4, FBXO32, SCIN, SULT6B1, ARID2, H2BC18, COPS4, CCDC144A, TEKT4, C4orf17, VDAC2,
NUP50, CLEC20A, BCHE, CETN1, PPM1F, ZFR2, CDH10, ETFA, MAP3K12, DHFR, ZNF821, USE1, BCAM, PRKCH, JAZF1, VAPA, C1orf185, BRD3, ACSF3, UBXN2B, UEVLD, DEGS1, LYRM1, DOCK2, PCDHGC4,
MAST2, SVOPL, RBP2, PRSS23, TAS1R3, ZSCAN18, APMAP, SPATA31G1, ZNF614, COX6A1, TRPM4, TSPAN18, CHL1, TUBE1, KLC2, SIX1, SUN5, ERLIN1, PKNOX2, PRKG2, CLDND1, NGDN, GRM1, PNRC1, SACK1B,
ZACN, KIF12, SRFBP1, ADIRF, HIP1, TRBV29-1, JPH3, UBN2, FAM133A, SAMD11, TCP11, F3, HACD2, ASB3, YBX1, CIP2A, UGCG, GLIS1, LIFR, MSH5, SPR, RPL3, RBMX2, MRPL43, SRSF6,
PAGR1, RPA3, CSH1, SAP30, ELAC2, CIAO3, MAGEE1, DCUN1D1, CENPI, NFE2L3, GCLC, MXRA5, PIK3R3, ZBTB22, TRAPPC14, MYO1H, BNC2, ZNF761, THPO, PMEL, CLIP1, GALNTL5, LIMS1, STIMATE, C12orf76,
ENTREP1, LRTM1, RPS27A, SERP2, CCDC85B, DDX3Y, RAB11FIP3, SOBP, MMP9, TGIF1, SLC27A6, SPG11, PRICKLE1, CAMK2D, CENPH, RBM12B, TLE4, VGLL4, PRKG1, ARHGEF40, PMFBP1, ZBTB33, C1QTNF3, PLAC9, RSRC2,
TIGD1, ABL2, SAC3D1, APOL4, CCDC141, CCDC170, LRRC61, TTC19, ATXN1, TPRKB, NCOA7, XPOT, DYSF, MCMBP, PSMD3, COL23A1, TPBG, ATP13A2, KIF26A, PPP4R2, TMEM151B, HK3, NUP62CL, GRIN2D, UBE2D3,
SMIM5, FCRLB, PPP2CB, ARAF, SLC5A2, BMP5, CIMIP2C, CILP, ACER3, IQSEC3, ENPP4, RNF208, SMURF1, ZNF124, KCND1, TRIM59, UGT3A2, ODAD3, OTUD1, CLNK, WIF1, MYO1B, CELF3, SEZ6L, PGP,
ZSCAN5A, CDK14, PPP5D1P, TMEM243, SSH3, EHBP1, FAAH, PRR14, TGFBRAP1, NOPCHAP1, LIN9, ZNF440, SNRNP40, URGCP, SLC28A2, RGMB, SPAG16, PDCD2, MPV17, IMP3, DERPC, TFEB, GINS4, OCA2, KRTAP5-6,
ACOT4, CAB39, SYNJ1, CXCR2, PMAIP1, NPFFR2, PDHA2, MPO, MAST1, SPOUT1, PIK3C2B, BAG6, PHOSPHO2, BORCS5, RPEL1, ABCC8, CPVL, FBXO24, ZBTB32, DNA2, ACKR5, TMEM158, SH2D3A, HMMR, TMEM131L,
HLA-B, CNTNAP4, TMEM80, LRFN4, ANKRD18B, CELA3B, RPL3L, TBC1D13, SPTLC1, SMIM17, COL17A1, ODF1, TCERG1, PSMC3, RAP2B, USP46, NAGPA, LIMK2, PRRT2, INHA, CNST, MARF1, BTBD19, COL5A3, C11orf52,
ANKRD44, NR1D1, GRB14, FBXL4, KCNJ11, PXN, SMCO4, FXR1, PKLR, TNRC6A, H1-8, IAH1, PNLIPRP1, TNP1, ATXN2L, PCDHGB6, DNAL4, MANF, METTL2A, PCDHGA4, LGALS8, AIRE, MCTP2, PHLPP2, OR52E5,
NOVA2, SFXN2, RBIS, APOBEC2, RAB9A, OTULIN, C5orf58, CDH17, BIN1, GIT2, THUMPD2, YIF1B, WDR25, HSD17B12, PHLDB2, DAPK1, PPAT, KLHL11, ACTA1, LIX1L, TTC7A, UBE2B, ZMYND10, PLA2G4D, PINK1,
PRSS22, TAX1BP1, TNFSF18, JMJD1C, VPS35L, LEMD1, WRAP53, R3HDM2, YEATS2, POLR3F, ACAP1, PARL, NDUFA2, ARL2-SNX15, EBF4, PMM1, ASCL5, TIMM10, C22orf46P, TMEM140, DLL4, TBC1D14, UBR5, ATF7IP2, IGHV1OR21-1,
ST13, ZNRF4, OSBPL6, MAT1A, ZNF470, EDEM1, LRP8, SDK2, METTL24, ADAMTS7, CHST11, PSMG3, ZNF518B, ZBTB16, ADIPOQ, SLC26A5, FGB, NDUFAF7, FOXB2, MTMR8, GFUS, AGPAT3, QTRT2, DUSP12, GRIN1,
DYNC2LI1, HTR1B, RNF103, CYP4X1, MIOS, ZNF277, L1CAM, NEURL1, C5orf63, NKX6-1, CELSR1, SMC2, ANXA10, MBTPS1, NPR1, SNX15, TMEM134, NT5C3A, BCAR1, CHURC1-FNTB, HSD17B8, OTOA, DLC1, SETD1B, SCAND3,
AK3, COL15A1, RPL7L1, LRRN3, MPDZ, PSMD11, NBEA, CLPB, ATP6V0A4, TBCD, PTAFR, PABIR1, MTNAP1, FAP, MXRA8, RBPJL, ARID1B, TIMELESS, REEP4, SNX27, TRAPPC2L, LAMTOR3, AMD1, RTP3, TRAJ34,
PDGFRB, DPPA2, RABEPK, OR13J1, ACKR3, TSSK3, NUBP1, RTL9, DDIT4L, B9D1, EHF, GRM3, CRYL1, DYM, RPL36A, KPNA4, ZNF622, PPWD1, MIB1, RCN1, MZT2A, RRP1, CLEC12A, TMEM229A, SLC30A9,
MRPL37, BGLAP, CYB5R4, MAP1LC3B2, IDE, HEG1, MAP2K2, TTC13, GNG2, TAFA3, ACVR2A, TMEM52, HELZ, ZNF490, BCL7B, RBFOX2, FCRL1, SEMA6D, MNAT1, RAB5IF, CENPBD1P, KRCC1, MT1HL1, HSPE1-MOB4, TLX3
